Organism: Homo sapiens
Source: miEAA, NPInter mature

microRNAs (8):
- hsa-miR-129-2-3p
- hsa-miR-129-5p
- hsa-miR-212-5p
- hsa-miR-299-3p
- hsa-miR-326
- hsa-miR-330-3p
- hsa-miR-370-3p
- hsa-miR-491-3p

microRNA set: NONHSAG032298
